Organism: Homo sapiens
Source: HGNC gene groups

I (5):
NCAPD2, NCAPG, NCAPH, SMC2, SMC4

II (5):
NCAPD3 NCAPH2 NCAPG2 SMC4 SMC2

Gene group: Condensin subunits
References: PMID:22855829.
Identifier: HGNC group 1454
Child terms with annotated genes: Condensin I subunits (5); Condensin II subunits (5)
